UBR7 (Homo sapiens): relations recorded in MSigDB transcription factor motif sets

UBR7 has its expression controlled by E2F1; E2F4; OR5I1; RB1; SP1; TFDP1; TFDP2.